Relations of Saccharomyces cerevisiae NOP14 in curated interaction databases, through Pathway Commons

NOP14 interacts with BMS1 (IntAct/BioGRID) [PMID 10684247, 12150911, 16429126, 21724601]; BUD23 (BioGRID) [PMID 23604635]; CTR9 (IntAct) [PMID 10684247]; DMC1 (IntAct/BioGRID) [PMID 11805837]; DSN1 (BioGRID) [PMID 21107429]; EMG1 (IntAct/BioGRID) [PMID 11694595, 12150911, 16429126, 29054886]; ESF1 (IntAct) [PMID 16429126]; FAF1 (IntAct/BioGRID) [PMID 16762320]; FCF1 (IntAct) [PMID 29054886]; GBP2 (IntAct) [PMID 16429126]; GLE1 (IntAct) [PMID 10684247]; HAS1 (IntAct/BioGRID) [PMID 10684247, 12150911, 16429126]; IMD3 (IntAct) [PMID 16429126]; IMP3 (IntAct) [PMID 16429126]; IMP4 (IntAct) [PMID 16429126]; KRI1 (IntAct/BioGRID) [PMID 16429126]; KRR1 (IntAct/BioGRID) [PMID 10684247, 11805826, 12150911, 16429126, 29054886]; LTV1 (IntAct) [PMID 16429126]; MDR1 (BioGRID) [PMID 12150911]; NAB2 (BioGRID) [PMID 19840948]; NDC1 (IntAct) [PMID 10684247]; NOB1 (IntAct) [PMID 16429126]; NOC4 (IntAct/BioGRID) [PMID 10684247, 12150911, 12446671, 16429126, 16554755, 20019888 and 4 more]; NOP16 (IntAct) [PMID 10684247]; NOP56 (IntAct) [PMID 16429126].
NOP14 interacts with NOP58 (IntAct/BioGRID) [PMID 12068309, 12150911, 16429126, 21558325]; NOP9 (IntAct) [PMID 29054886]; NSA2 (IntAct) [PMID 10684247]; NUP133 (IntAct) [PMID 10684247]; NUP188 (IntAct) [PMID 10684247]; NUP85 (IntAct) [PMID 10684247]; OLA1 (IntAct) [PMID 10684247]; PNO1 (IntAct) [PMID 10684247, 16429126]; PWP2 (IntAct/BioGRID) [PMID 11805826, 16429126, 21724601]; RCL1 (IntAct/BioGRID) [PMID 12150911, 16429126]; RPL27A (IntAct) [PMID 16429126]; RPL30 (IntAct) [PMID 16429126]; RPL36A (IntAct) [PMID 16429126]; RPS13 (IntAct) [PMID 16429126]; RPS17A (IntAct/BioGRID) [PMID 12150911, 16429126]; RPS17B (IntAct/BioGRID) [PMID 12150911, 16429126]; RPS20 (IntAct) [PMID 16429126]; RPS3 (IntAct) [PMID 12150911, 16429126]; RPS5 (IntAct) [PMID 16429126]; RRP12 (IntAct/BioGRID) [PMID 12150911, 16429126]; RRP9 (IntAct/BioGRID) [PMID 12150911, 16429126]; SNU13 (IntAct) [PMID 10684247]; SSA1 (IntAct) [PMID 19536198]; SSA2 (IntAct) [PMID 16429126, 19536198]; TIF1 (IntAct) [PMID 16429126].
NOP14 interacts with TSR1 (IntAct/BioGRID) [PMID 16429126]; UGP1 (IntAct/BioGRID) [PMID 16554755]; UTP11 (IntAct) [PMID 29054886]; UTP15 (IntAct) [PMID 16429126]; UTP18 (IntAct) [PMID 16429126, 29054886]; UTP20 (IntAct/BioGRID) [PMID 12150911, 16429126, 21724601, 29054886]; UTP4 (IntAct/BioGRID) [PMID 16429126, 22431976]; UTP6 (IntAct) [PMID 16429126, 29054886].
NOP14 is in a complex with NOC4 (IntAct) [PMID 14681455].